Organism: Mus musculus
Source: Alliance of Genome Resources disease annotations
Evidence codes: IEA electronic annotation

Associated genes (1):
- Ldlr (low density lipoprotein receptor): implicated via orthology, IEA based on Ldlr (Rno)

Further genes annotated to more specific terms (1):
- Cyp27a1 (cytochrome P450, family 27, subfamily a, polypeptide 1)

Disease: xanthomatosis
A lipid storage disease that is characterized by the desposition of yellowish cholesterol-rich material in tendons or other body parts.
Identifier: DOID:3345
Synonyms: xanthelasmatosis; Xanthoma; xanthomas; xanthomatoses
Parent terms: is a lipid metabolism disorder; is a lipid storage disease
Child terms with annotated genes: cerebrotendinous xanthomatosis (1)
